# ALVESPIMYCIN

Organism: Homo sapiens
Source: Probes & Drugs

Targets (9):
- EPAS1 (endothelial PAS domain protein 1): cellular pActivity 7.44
- HIF1A (hypoxia inducible factor 1 subunit alpha): cellular pActivity 7.24
- HSP90AA1 (heat shock protein 90 alpha family class A member 1): inhibitor; biochemical pActivity 8.35
- HSP90AB1 (heat shock protein 90 alpha family class B member 1): inhibitor; biochemical pActivity 7.1; cellular pActivity 7.75; drug target
- HSP90B1 (heat shock protein 90 beta family member 1): biochemical pActivity 7.19
- KDM4B (lysine demethylase 4B): biochemical pActivity 6.16
- KDM4C (lysine demethylase 4C): biochemical pActivity 6.16
- KDM5A (lysine demethylase 5A): biochemical pActivity 6.89
- KDM6B (lysine demethylase 6B): biochemical pActivity 6.4
